Organism: Homo sapiens
Source: Enrichr library DepMap WG CRISPR Screens Sanger CellLines 2019
Set type: genes whose CRISPR knockout reduces the fitness of a cancer cell line
Resource: https://depmap.org/

Genes (334):
EXOC8, MLST8, MYH9, RIMBP3B, TRIM37, GMNN, CRIPTO, HSPE1-MOB4, GON4L, TAF8, SUGT1, RAB1A, LENG8, TAS2R46, URM1, LGALS9, MED19, COX20, PPRC1, ALDH9A1, COMMD3, CDCA5, GOT2, TSC22D2, RBM10,
PDCD5, GTF3C3, PPAN-P2RY11, C12orf75, RAB7A, RNF4, BAP1, GLYR1, ARPC3, NAIP, NFATC2IP, LCE5A, IPO7, NFYA, SNAPIN, TTF1, SNRPC, TRAPPC13, RAB10, SCARF1, ASH2L, FAM91A1, COX19, MCTS1, CBLL1,
PTP4A1, LIG1, RPS19BP1, HMGB3, UBC, POTEG, TSEN2, EIF4G1, ANO3, MMS19, TFDP1, LIMS1, SLC25A41, PRAMEF22, UQCRH, CFLAR, VPS29, KPNA4, NACA, USP7, SCYL1, MKRN1, HUWE1, CCDC174, YPEL5,
TRAIP, TSEN54, CENATAC, MED8, BTAF1, ILK, VCL, MAPK14, EXOSC1, EXOC1, FTSJ3, NFYB, HIGD1A, CORT, FTH1, GGNBP2, PIK3C3, COXFA4, EXOC5, HMGCLL1, PDCL, KRT86, CDK6, LAMTOR2, GNB2,
NSMCE2, TAF13, TFAM, ELP6, RANBP2, CTU2, ACTR3, SCAF1, ANGPTL5, GABPB1, ALG5, EEF2KMT, KRT8, LCE2B, TAF2, PDAP1, POLR3D, PTPN1, UBE2N, H3C11, SLC25A5, TIPARP, TLN1, MCPH1, PRKAR1A,
FCGR1A, CEP192, OLA1, OTUD5, POLR1E, HNF1B, MOB4, BTBD7, MRPL49, CEP97, GLE1, DIS3, RBP3, SSX5, FNBP4, NOLC1, BORA, TMTC3, YEATS2, EXTL2, KDM2A, HBS1L, CELSR2, KRTAP21-2, HMGN2,
ITGAV, TIMM23, ORC5, ANLN, MED26, FAAP20, KAT5, ITM2B, DNAJC9, ABCD1, DRD5, AK4, UFC1, CSDE1, ULBP2, MAGEA2, SART1, YIPF5, SEL1L, ELP2, ZNF431, KRTAP19-6, PAXBP1, ZMAT5, RFC1,
KANSL1, DGCR6, RUMY4, SYVN1, EIF1AY, CD86, KCNJ9, RAET1L, RALBP1, MANEAL, WNK1, HEPN1, LMO7DN, HAPLN2, CCDC12, LTF, WNT6, CCNL1, CCAR1, LAMTOR1, ZFP36L1, NFE2L3, RHOG, TDRD10, SRP72,
UBE2S, CTAGE1, INTS5, PNISR, BUD13, RNF168, EFR3A, CEP104, H2AZ1, BTF3, ZC3H13, ACTB, RPL36AL, NCKAP1, FZR1, NFE2L2, RIC1, FAM86C1P, VPS37A, CDC25B, EAPP, PLG, DDX11, DNAAF10, DDX51,
MATR3, ERCC6-PGBD3, DNAJC19, GTF3C4, GOSR1, CAB39, ELF1, H2AC19, CDH2, NCK1, ETFRF1, EIF4G2, CNOT1, RICTOR, PTMS, ATAD5, NUMA1, PIK3CB, CTDNEP1, OSBP, RPAIN, TDP2, POLR1D, INTS12, C19orf53,
FAR2, DPCD, USP8, CFDP1, EAF1, IER3IP1, FGFR1OP2, PRP4K, RRAGA, NUP58, RRP36, PAPPA, H2AC20, CCNB1, NOP53, SKA3, ARHGEF7, IQCB1, SFSWAP, RPN1, ELP5, EMC7, NHLRC2, SEC16A, PGAM1,
PSMD8, GPR61, RPL10, NOC4L, YY1, AVPR1A, NOTCH2NLA, VPS52, RGPD2, TMEM167A, PARVB, ZNF705G, AGAP6, KRTAP4-8, EXTL3, LGALS9C, PSMC5, PKN2, BRI3, PLA2G10, EBAG9, MTFMT, FEM1B, SAP130, DROSHA,
CCDC107, KRTAP4-7, MAP1LC3B, CASTOR1, ZNF705D, WAPL, TUBG2, ACIN1, RAPGEF1, ACTR1A, VEZF1, TRMT10C, SLMAP, HPCAL1, DNMT1, SCAF11, FERMT2, GPX4, CTU1, PNMA6A, ZC3H3, WDR46, PTK2, ABHD15, UBA5,
TBCC, SVBP, BDP1, H3C15, MIS18BP1, VCX2, HGS, GTF2IRD2B, TCEAL3

Gene list: KTCTL-26A
